growth cone filopodium
Xenopus laevis, Gene Ontology annotations

A thin, stiff protrusion extended by the leading edge of an axonal or dendritic growth cone.

Identifier: GO:1990812
Parent terms: is a filopodium; is a neuron projection; part of growth cone
Aspect: cellular component
Evidence codes: ISS sequence or structural similarity

Genes annotated directly (2):
- fmr1.L (fragile X messenger ribonucleoprotein 1 L homeolog): located in, ISS
- fmr1.S (fragile X messenger ribonucleoprotein 1 S homeolog): located in, ISS
